# N-acetylneuraminate catabolic process

Organism: Macaca mulatta
Source: Gene Ontology annotations
Aspect: biological process
Evidence codes: IBA biological aspect of ancestor; IEA electronic annotation

The chemical reactions and pathways resulting in the breakdown of N-acetylneuraminate, the anion of 5-(acetylamino)-3,5-dideoxy-D-glycero-D-galacto-non-3-ulosonic acid.

Genes annotated directly (5):
- GNPDA1 (glucosamine-6-phosphate deaminase 1): involved in, IBA
- NPL (N-acetylneuraminate pyruvate lyase): involved in, IBA; IEA
- RENBP (renin binding protein): involved in, IEA
- GNPDA2 (glucosamine-6-phosphate deaminase 2): involved in, IBA
- AMDHD2 (amidohydrolase domain containing 2): involved in, IEA

Identifier: GO:0019262
Synonyms: N-acetylneuraminate breakdown; N-acetylneuraminate catabolism; N-acetylneuraminate degradation
Parent terms: is a N-acetylneuraminate metabolic process; is a amino sugar catabolic process; is a carboxylic acid catabolic process
